Disease: thoracic aortic aneurysm
Species: Rattus norvegicus
Database: Alliance of Genome Resources disease annotations
Description: An aortic aneurysm that is located in the thoracic aorta.
Identifier: DOID:14004
Synonyms: thoracic aortic aneurysm and aortic dissection; THORACIC AORTIC ANEURYSM OR DISSECTION; Thoracic Aortic Aneurysms; Thoracic Aortic Aneurysms and Aortic Dissections; Thoracic Aortic Aneurysms and Dissections; thoracoabdominal aortic aneurysm
Parent terms: is a aortic aneurysm
Child terms with annotated genes: Loeys-Dietz syndrome 2 (1); Loeys-Dietz syndrome 1 (1)
Evidence codes: IEA electronic annotation; IEP expression pattern

Associated genes (38):
- Acta1 (actin, alpha 1, skeletal muscle): implicated via orthology, IEA based on ACT1 (Sce)
- Acta2 (actin alpha 2, smooth muscle): implicated via orthology, IEA based on ACT1 (Sce), ACTA2 (Hsa)
- Actb (actin, beta): implicated via orthology, IEA based on ACT1 (Sce)
- Actbl2 (actin, beta-like 2): implicated via orthology, IEA based on ACT1 (Sce)
- Actc1 (actin, alpha, cardiac muscle 1): implicated via orthology, IEA based on ACT1 (Sce)
- Actg1 (actin, gamma 1): implicated via orthology, IEA based on ACT1 (Sce)
- Actg1-ps4 (actin, gamma 1, pseudogene 4): implicated via orthology, IEA based on ACT1 (Sce)
- Actg1l1 (actin, gamma 1 like 1): implicated via orthology, IEA based on ACT1 (Sce)
- Actg2 (actin gamma 2, smooth muscle): implicated via orthology, IEA based on ACT1 (Sce)
- Adam10 (ADAM metallopeptidase domain 10): marker, IEP PMID:20621845
- Adam17 (ADAM metallopeptidase domain 17): marker, IEP PMID:20621845
- Col1a1 (collagen type I alpha 1 chain): marker via orthology, IEA based on COL1A1 (Hsa)
- Col6a3 (collagen type VI alpha 3 chain): marker via orthology, IEA based on COL6A3 (Hsa)
- Cxcl10 (C-X-C motif chemokine ligand 10): marker via orthology, IEA based on CXCL10 (Hsa)
- Cxcl9 (C-X-C motif chemokine ligand 9): marker via orthology, IEA based on CXCL9 (Hsa)
- Cxcr3 (C-X-C motif chemokine receptor 3): marker via orthology, IEA based on CXCR3 (Hsa)
- Flna (filamin A): marker via orthology, IEA based on FLNA (Hsa)
- Foxe3 (forkhead box E3): implicated via orthology, IEA based on FOXE3 (Hsa)
- Lox (lysyl oxidase): implicated via orthology, IEA based on LOX (Hsa)
- Mfap5 (microfibril associated protein 5): implicated via orthology, IEA based on MFAP5 (Hsa)
- Miat (myocardial infarction associated transcript): marker via orthology, IEA based on MIAT (Hsa)
- Mir140 (microRNA 140): implicated via orthology, IEA based on MIR140 (Hsa)
- Mir145 (microRNA 145): marker via orthology, IEA based on MIR145 (Hsa)
- Mmp1 (matrix metallopeptidase 1): marker via orthology, IEA based on MMP1 (Hsa)
- Mmp12 (matrix metallopeptidase 12): marker via orthology, IEA based on MMP12 (Hsa)
- Mmp14 (matrix metallopeptidase 14): marker via orthology, IEA based on MMP14 (Hsa)
- Mmp1b (matrix metallopeptidase 1b (interstitial collagenase)): marker via orthology, IEA based on MMP1 (Hsa)
- Mmp2 (matrix metallopeptidase 2): marker, IEP PMID:20621845
- Mmp8 (matrix metallopeptidase 8): marker via orthology, IEA based on MMP8 (Hsa)
- Mmp9 (matrix metallopeptidase 9): implicated via orthology, IEA based on MMP9 (Hsa) | marker, IEP PMID:20621845
- Myh11 (myosin heavy chain 11): implicated via orthology, IEA based on MYH11 (Hsa)
- Mylk (myosin light chain kinase): implicated via orthology, IEA based on MYLK (Hsa)
- Prkg1 (protein kinase cGMP-dependent 1): implicated via orthology, IEA based on PRKG1 (Hsa)
- Serpine1 (serpin family E member 1): marker via orthology, IEA based on SERPINE1 (Hsa)
- Thsd4 (thrombospondin type 1 domain containing 4): implicated via orthology, IEA based on THSD4 (Hsa)
- Timp1 (TIMP metallopeptidase inhibitor 1): marker via orthology, IEA based on TIMP1 (Hsa)
- Timp2 (TIMP metallopeptidase inhibitor 2): marker via orthology, IEA based on TIMP2 (Hsa)
- Timp3 (TIMP metallopeptidase inhibitor 3): marker via orthology, IEA based on TIMP3 (Hsa)

Further genes annotated to more specific terms (2):
- Tgfbr1 (transforming growth factor, beta receptor 1)
- Tgfbr2 (transforming growth factor, beta receptor 2)
